Organism: Candida albicans SC5314
Source: Gene Ontology annotations
Aspect: biological process
Evidence codes: IBA biological aspect of ancestor; IEA electronic annotation

Genes annotated directly (2):
- CAALFM_C501960CA (putative electron-transferring-flavoprotein dehydrogenase): acts upstream of or within, IEA | involved in, IBA
- YAH1 (adrenodoxin): involved in, IBA

Genes annotated directly: acts upstream of or within, IEA (4):
CAALFM_C101010WA, CAALFM_C108930CA, SDH1, SDH12

Further genes annotated to more specific terms (47):
- CAALFM_C604250WA (cytochrome c oxidase subunit VIb)
- CAALFM_C101630WA (uncharacterized protein)
- NAD1 (NADH dehydrogenase subunit 1)
- QCR9 (ubiquinol--cytochrome-c reductase subunit 9)
- CM_00340W
- NAD4L (NADH dehydrogenase subunit 4L)
- COB
- COX9 (cytochrome c oxidase subunit VIIa)
- COX6 (cytochrome c oxidase subunit VI)
- NAD4 (NADH dehydrogenase subunit 4)
- SDH4 (Sdh4p)
- COX13 (cytochrome c oxidase subunit VIa)
- CAALFM_CR02620CA (uncharacterized protein)
- COX1
- COX3a (cytochrome oxidase subunit 3)
- CAALFM_C109020WA (uncharacterized protein)
- QCR6
- COX8 (cytochrome c oxidase subunit VIII)
- NAD6 (NADH dehydrogenase subunit 6)
- COX3b (cytochrome oxidase subunit 3)
- CAALFM_C208650WA (uncharacterized protein)
- COX5 (cytochrome c oxidase subunit Va)
- CAALFM_C703880CA (uncharacterized protein)
- NAD5 (NADH dehydrogenase subunit 5)
- SDH2 (succinate dehydrogenase iron-sulfur protein subunit)
- CAALFM_C108610CA (uncharacterized protein)
- NAD3 (NADH dehydrogenase subunit 3)
- OCT1
- CYT1 (ubiquinol--cytochrome-c reductase catalytic subunit)
- CYC1 (cytochrome c isoform 1)
- CAALFM_CR10140WA (uncharacterized protein)
- QCR10
- MCI4 (Mci4p)
- QCR2 (ubiquinol--cytochrome-c reductase subunit 2)
- YMX6 (Ymx6p)
- CAALFM_C108690WA (succinate dehydrogenase assembly factor)
- QCR8 (ubiquinol--cytochrome-c reductase subunit 8)
- COX2 (cytochrome oxidase subunit 2)
- NUC2 (Nuc2p)
- RIP1 (ubiquinol--cytochrome-c reductase catalytic subunit)
- QCR7 (ubiquinol--cytochrome-c reductase subunit 7)
- CAALFM_C301540WA (uncharacterized protein)
- CAALFM_C201690WA (succinate dehydrogenase cytochrome b subunit SDH3)
- CAALFM_C602740WA (uncharacterized protein)
- NAD2 (NADH dehydrogenase subunit 2)
- COX4 (cytochrome c oxidase subunit IV)
- CAALFM_C103940WA (succinate dehydrogenase membrane anchor subunit)

GO term: electron transport chain
A process in which a series of electron carriers operate together to transfer electrons from donors to any of several different terminal electron acceptors.
Identifier: GO:0022900
Parent terms: is a generation of precursor metabolites and energy
Child terms with annotated genes: respiratory electron transport chain (50); P450-containing electron transport chain (1)
